Organism: Mus musculus
Source: miEAA, GO Annotations indirect mature

microRNAs (10):
- mmu-miR-1906
- mmu-miR-684
- mmu-miR-377-3p
- mmu-miR-1904
- mmu-miR-384-3p
- mmu-miR-103-3p
- mmu-miR-3102-3p
- mmu-miR-107-3p
- mmu-miR-3098-3p
- mmu-miR-342-3p

microRNA set: bone maturation (GO:0070977)
